R8 cell fate specification (GO:0045464)
Drosophila melanogaster, FlyEnrichr library GO Biological Process GeneRIF Predicted zscore

Set type: genes predicted for the term from their co-expression with genes already linked to it

Genes (55):
- pzg (putzig)
- robo2 (roundabout 2)
- Doc3 (Dorsocross3)
- en (engrailed)
- Bub3 (Bub3)
- dan (distal antenna)
- MED24 (Mediator complex subunit 24)
- Cbp80 (cap binding protein 80)
- Inx2 (Innexin 2)
- Tollo (tollo)
- glo (glorund)
- rump (rumpelstiltskin)
- Dlish (Dachs ligand with SH3s)
- Dcp-1 (Death caspase-1)
- pbl (pebble)
- HnRNP-K (Heterogeneous nuclear ribonucleoprotein K)
- smo (smoothened)
- pod1 (pod1 coronin)
- fz (frizzled)
- Wnt5 (Wnt oncogene analog 5)
- 18w (18 wheeler)
- Cep135 (Centrosomal protein 135kDa)
- HDAC1 (Histone deacetylase 1)
- trn (tartan)
- Doc1 (Dorsocross1)
- Su(var)3-9 (Suppressor of variegation 3-9)
- gammaTub23C (gamma-Tubulin at 23C)
- exd (extradenticle)
- wls (wntless)
- ptc (patched)
- ed (echinoid)
- Delta (delta)
- Doc2 (Dorsocross2)
- Eogt (EGF-domain O-GlcNAc transferase)
- CtBP (C-terminal Binding Protein)
- wg (wingless)
- fj (four-jointed)
- shg (shotgun)
- Inx3 (Innexin 3)
- alpha-Cat (alpha Catenin)
- egg (eggless)
- ec (echinus)
- Lac (Lachesin)
- Utx (Utx histone demethylase)
- Chro (Chromator)
- mav (maverick)
- ci (cubitus interruptus)
- neur (neuralized)
- tgo (tango)
- bou (boudin)
- nkd (naked cuticle)
- Hel25E (Helicase at 25E)
- tld (tolloid)
- ogre (optic ganglion reduced)
- pnut (peanut)
